microRNA set: Rnf40
Species: Mus musculus
Database: miEAA, miRTarBase mature

microRNAs (1):
- mmu-miR-15a-5p
